C19orf73 (Homo sapiens): relations recorded in MSigDB transcription factor motif sets

C19orf73 has its expression controlled by LEF1; MAZ; OR5I1; PITX2; TEF.